# establishment of protein localization to vacuole

Organism: Schizosaccharomyces pombe
Source: Gene Ontology annotations
Aspect: biological process
Evidence codes: IEA electronic annotation

The directed movement of a protein to a specific location in a vacuole.

Genes annotated directly (3):
- dot2 (ESCRT-II subunit protein Dot2): involved in, IEA
- sst6 (ESCRT I complex subunit Vps23): involved in, IEA
- vps28 (ESCRT-I subunit protein VPS28): involved in, IEA

Further genes annotated to more specific terms (31):
pub1, vps10, sst2, tre1, pub2, vps41, ubc13, vps25, pub3, lap2, sst4, hse1, apl5, aut12, vps8, SPOM_SPAC23D3.13C, bro1, did4, vps15, nbr1, vps24, ear1, ist1, vps20, ptr1,
vps32, ape2, mvp1, sec74, vps4, vps36

Identifier: GO:0072666
Synonyms: establishment of protein localisation to vacuole
Parent terms: is a establishment of protein localization to organelle
Child terms with annotated genes: protein targeting to vacuole (20); protein transport to vacuole involved in ubiquitin-dependent protein catabolic process via the multivesicular body sorting pathway (17)
